Organism: Homo sapiens
Source: miEAA, GO Annotations indirect mature

microRNAs (378):
hsa-let-7a-5p hsa-let-7b-5p hsa-let-7c-5p hsa-let-7d-5p hsa-let-7e-5p hsa-let-7f-5p hsa-let-7g-5p hsa-let-7i-5p hsa-miR-1-3p hsa-miR-103b hsa-miR-105-5p hsa-miR-106a-3p hsa-miR-106b-5p hsa-miR-10a-5p hsa-miR-10b-5p hsa-miR-1178-3p hsa-miR-1184 hsa-miR-1185-2-3p hsa-miR-1207-3p hsa-miR-1207-5p hsa-miR-1226-3p hsa-miR-122b-5p hsa-miR-1233-5p hsa-miR-1238-3p hsa-miR-124-3p
hsa-miR-1245a hsa-miR-1249-5p hsa-miR-1253 hsa-miR-1255a hsa-miR-1255b-5p hsa-miR-125b-5p hsa-miR-1270 hsa-miR-1273h-5p hsa-miR-1285-3p hsa-miR-1287-5p hsa-miR-129-5p hsa-miR-1307-5p hsa-miR-130b-5p hsa-miR-1321 hsa-miR-1324 hsa-miR-1343-3p hsa-miR-141-3p hsa-miR-142-5p hsa-miR-145-3p hsa-miR-145-5p hsa-miR-146a-3p hsa-miR-146a-5p hsa-miR-149-3p hsa-miR-154-3p hsa-miR-155-5p
hsa-miR-1587 hsa-miR-17-5p hsa-miR-181b-5p hsa-miR-181d-5p hsa-miR-182-5p hsa-miR-1827 hsa-miR-186-5p hsa-miR-1909-3p hsa-miR-1910-3p hsa-miR-1914-3p hsa-miR-193b-3p hsa-miR-196a-3p hsa-miR-1976 hsa-miR-199a-5p hsa-miR-199b-5p hsa-miR-19a-3p hsa-miR-19b-3p hsa-miR-200c-3p hsa-miR-202-3p hsa-miR-204-3p hsa-miR-204-5p hsa-miR-20a-5p hsa-miR-20b-5p hsa-miR-21-5p hsa-miR-214-3p
hsa-miR-217-5p hsa-miR-218-2-3p hsa-miR-218-5p hsa-miR-219a-5p hsa-miR-22-3p hsa-miR-221-3p hsa-miR-222-3p hsa-miR-2276-5p hsa-miR-24-1-5p hsa-miR-25-3p hsa-miR-26b-5p hsa-miR-27a-3p hsa-miR-27b-3p hsa-miR-299-5p hsa-miR-29a-3p hsa-miR-29c-3p hsa-miR-30a-5p hsa-miR-30b-3p hsa-miR-30b-5p hsa-miR-30c-5p hsa-miR-30d-5p hsa-miR-30e-5p hsa-miR-31-5p hsa-miR-3117-5p hsa-miR-3124-3p
hsa-miR-3130-3p hsa-miR-3135b hsa-miR-3140-3p hsa-miR-3143 hsa-miR-3144-5p hsa-miR-3165 hsa-miR-3166 hsa-miR-3183 hsa-miR-3184-5p hsa-miR-3187-5p hsa-miR-3191-3p hsa-miR-3192-5p hsa-miR-32-5p hsa-miR-3202 hsa-miR-329-3p hsa-miR-330-3p hsa-miR-331-3p hsa-miR-335-5p hsa-miR-338-3p hsa-miR-342-3p hsa-miR-342-5p hsa-miR-3606-5p hsa-miR-3612 hsa-miR-3620-5p hsa-miR-363-3p
hsa-miR-3663-5p hsa-miR-367-3p hsa-miR-3672 hsa-miR-3680-3p hsa-miR-3689a-3p hsa-miR-3689b-3p hsa-miR-3689c hsa-miR-3689d hsa-miR-3691-5p hsa-miR-3692-3p hsa-miR-376b-5p hsa-miR-376c-5p hsa-miR-377-3p hsa-miR-378g hsa-miR-3911 hsa-miR-3927-3p hsa-miR-423-3p hsa-miR-423-5p hsa-miR-425-5p hsa-miR-4252 hsa-miR-4267 hsa-miR-4270 hsa-miR-4271 hsa-miR-4287 hsa-miR-4302
hsa-miR-4310 hsa-miR-4314 hsa-miR-4316 hsa-miR-4325 hsa-miR-4327 hsa-miR-4434 hsa-miR-4436b-5p hsa-miR-4441 hsa-miR-4445-5p hsa-miR-4451 hsa-miR-4458 hsa-miR-4469 hsa-miR-4486 hsa-miR-4492 hsa-miR-4498 hsa-miR-4500 hsa-miR-450b-5p hsa-miR-4510 hsa-miR-4516 hsa-miR-4524b-3p hsa-miR-4534 hsa-miR-4537 hsa-miR-455-3p hsa-miR-4646-5p hsa-miR-4649-5p
hsa-miR-4652-5p hsa-miR-4656 hsa-miR-4666a-5p hsa-miR-4666b hsa-miR-4668-5p hsa-miR-4675 hsa-miR-4683 hsa-miR-4685-3p hsa-miR-4695-5p hsa-miR-4709-3p hsa-miR-4710 hsa-miR-4716-3p hsa-miR-4717-3p hsa-miR-4719 hsa-miR-4723-3p hsa-miR-4725-3p hsa-miR-4728-5p hsa-miR-4731-3p hsa-miR-4738-3p hsa-miR-4739 hsa-miR-4741 hsa-miR-4752 hsa-miR-4753-3p hsa-miR-4756-5p hsa-miR-4763-3p
hsa-miR-4782-3p hsa-miR-4785 hsa-miR-4789-3p hsa-miR-4793-3p hsa-miR-4795-5p hsa-miR-4801 hsa-miR-4802-5p hsa-miR-484 hsa-miR-486-3p hsa-miR-487a-3p hsa-miR-490-3p hsa-miR-493-3p hsa-miR-498-5p hsa-miR-5001-5p hsa-miR-5002-3p hsa-miR-5011-3p hsa-miR-503-3p hsa-miR-507 hsa-miR-508-3p hsa-miR-508-5p hsa-miR-511-5p hsa-miR-514a-3p hsa-miR-514b-3p hsa-miR-5189-3p hsa-miR-5189-5p
hsa-miR-5194 hsa-miR-5197-3p hsa-miR-519d-3p hsa-miR-520d-5p hsa-miR-524-5p hsa-miR-543 hsa-miR-548aa hsa-miR-548ae-3p hsa-miR-548ah-3p hsa-miR-548aj-3p hsa-miR-548am-3p hsa-miR-548ap-3p hsa-miR-548aq-3p hsa-miR-548as-3p hsa-miR-548at-3p hsa-miR-548at-5p hsa-miR-548ay-3p hsa-miR-548j-3p hsa-miR-548t-3p hsa-miR-548x-3p hsa-miR-552-3p hsa-miR-557 hsa-miR-5586-3p hsa-miR-5589-5p hsa-miR-5590-3p
hsa-miR-561-3p hsa-miR-561-5p hsa-miR-5691 hsa-miR-5694 hsa-miR-5703 hsa-miR-581 hsa-miR-601 hsa-miR-603 hsa-miR-6077 hsa-miR-612 hsa-miR-6127 hsa-miR-6129 hsa-miR-6130 hsa-miR-6131 hsa-miR-6133 hsa-miR-6134 hsa-miR-615-3p hsa-miR-620 hsa-miR-627-5p hsa-miR-636 hsa-miR-642a-5p hsa-miR-6499-3p hsa-miR-650 hsa-miR-6509-3p hsa-miR-6511a-5p
hsa-miR-6512-3p hsa-miR-6512-5p hsa-miR-6516-5p hsa-miR-661 hsa-miR-670-3p hsa-miR-6716-5p hsa-miR-6720-5p hsa-miR-6722-3p hsa-miR-6729-5p hsa-miR-6734-5p hsa-miR-6741-3p hsa-miR-6741-5p hsa-miR-6742-3p hsa-miR-6744-5p hsa-miR-6754-5p hsa-miR-6758-5p hsa-miR-6760-5p hsa-miR-6766-3p hsa-miR-6768-5p hsa-miR-6769b-3p hsa-miR-6778-5p hsa-miR-6779-5p hsa-miR-6780a-3p hsa-miR-6780a-5p hsa-miR-6780b-5p
hsa-miR-6781-5p hsa-miR-6783-3p hsa-miR-6785-5p hsa-miR-6786-5p hsa-miR-6787-3p hsa-miR-6794-5p hsa-miR-6797-5p hsa-miR-6799-5p hsa-miR-6805-3p hsa-miR-6808-5p hsa-miR-6810-5p hsa-miR-6817-3p hsa-miR-6825-5p hsa-miR-6828-5p hsa-miR-6829-5p hsa-miR-6830-5p hsa-miR-6831-5p hsa-miR-6835-3p hsa-miR-6844 hsa-miR-6845-3p hsa-miR-6849-3p hsa-miR-6851-5p hsa-miR-6852-5p hsa-miR-6856-5p hsa-miR-6860
hsa-miR-6861-5p hsa-miR-6864-3p hsa-miR-6867-3p hsa-miR-6873-3p hsa-miR-6878-5p hsa-miR-6880-5p hsa-miR-6881-3p hsa-miR-6883-5p hsa-miR-6885-3p hsa-miR-6892-3p hsa-miR-6893-5p hsa-miR-6894-5p hsa-miR-7106-5p hsa-miR-7110-3p hsa-miR-7111-3p hsa-miR-7112-5p hsa-miR-7113-3p hsa-miR-7154-3p hsa-miR-7156-3p hsa-miR-7157-5p hsa-miR-744-5p hsa-miR-762 hsa-miR-765 hsa-miR-766-3p hsa-miR-766-5p
hsa-miR-767-5p hsa-miR-769-3p hsa-miR-7703 hsa-miR-7847-3p hsa-miR-7851-3p hsa-miR-7853-5p hsa-miR-7977 hsa-miR-8055 hsa-miR-8056 hsa-miR-8062 hsa-miR-8071 hsa-miR-8079 hsa-miR-8081 hsa-miR-8082 hsa-miR-8084 hsa-miR-8485 hsa-miR-873-3p hsa-miR-876-3p hsa-miR-921 hsa-miR-924 hsa-miR-92a-3p hsa-miR-92b-3p hsa-miR-93-3p hsa-miR-93-5p hsa-miR-937-5p
hsa-miR-939-3p hsa-miR-940 hsa-miR-98-5p

microRNA set: positive regulation of axonogenesis (GO:0050772)
